Organism: Homo sapiens
Source: Probes & Drugs

Targets (5):
- FCRL3 (Fc receptor like 3): substrate; covalent
- REP: inhibitor; covalent
- SUCNR1 (succinate receptor 1): agonist; biochemical pActivity 4.2
- TP53 (tumor protein p53): biochemical pActivity 8.1
- TSHR (thyroid stimulating hormone receptor): biochemical pActivity 7.5

Compound: MALEIC ACID
